GO term: neuroblast fate specification
Species: Caenorhabditis elegans
Database: Gene Ontology annotations
Description: The process in which a cell becomes capable of differentiating autonomously into a neuroblast in an environment that is neutral with respect to the developmental pathway. Upon specification, the cell fate can be reversed.
Identifier: GO:0014018
Parent terms: is a cell fate specification; part of neuroblast fate commitment
Aspect: biological process
Evidence codes: IGI genetic interaction; IMP mutant phenotype

Genes annotated directly (4):
- bet-1 (Bromodomain-containing protein bet-1): involved in, IMP PMID:20181741
- hlh-14 (Helix-loop-helix protein 14): involved in, IGI with hlh-2 PMID:14627726; IMP PMID:14627726
- hlh-2 (Helix-loop-helix protein hlh-2): involved in, IGI with hlh-14 PMID:14627726; IMP PMID:14627726
- pag-3 (Zinc finger protein GFI1 homolog pag-3): involved in, IMP PMID:11923211
